Organism: Homo sapiens
Source: DisGeNET, curated associations
Class: Disease or Syndrome

Associated genes (5):
- MYO7A (myosin VIIA): score 0.50; CLINGEN; 9 papers
- USH1C (USH1 protein network component harmonin): score 0.30; CLINGEN; 4 papers
- CDH23 (cadherin related 23): score 0.30; CLINGEN; 6 papers
- PCDH15 (protocadherin related 15): score 0.30; CLINGEN; 7 papers
- USH1G (USH1 protein network component sans): score 0.30; CLINGEN; 9 papers

Disease: USHER SYNDROME, TYPE IA, FORMERLY
UMLS: C1848639
